SOX5 (SRY-box transcription factor 5)
Homo sapiens, ChEA3 tissue library, lymphatic

Content: genes co-expressed with the factor in samples of this tissue

Co-expressed genes (300):
RP11-417P24.1, OR6S1, IGKV3-15, IGHV1-18, IGHV3-22, RP11-434D2.11, DHRS9, JCHAIN, AC016717.1, TICAM2, UTS2R, XBP1, BHLHE41, IGHM, MAGEB1, MAGEA9, AC233755.1, MAN1A1, TXNDC11, IGHV4-59, KNOP1P1, CTD-2509G16.3, ENPP2, LRRC4, CD72,
CHST2, RP11-272G22.1, IGHV4-28, POU2AF3, FCGR2B, CRYBA4, CH17-60O17.5, IGHJ5, RP11-395A23.1, LRRK1, HTR3A, FCGR2C, IGHV3-72, IGLV2-33, MEF2A, SPON1, ZEB2, MRPL51P2, SSX13P, TNP2, IGHVII-22-1, DRC9, SLC7A7, CALHM1, IGKJ3,
ERVV-1, SLC1A3, SPRY3, TNFRSF13B, H2AB1, FCRL5, IGKV3D-15, CSNK1A1P1, IGKV3-31, LTF, OR2A13P, CPEB4, RP11-341D18.5, ARMC3, MAGEB2, IRF4, TBC1D27P, RHOQ, JADE3, TOMM20P3, RP11-554D14.4, PTPRG, OR8Q1P, AC018755.16, IGKV1D-32,
RP11-680E19.1, POU2AF1, VAT1L, NBPF10, TNS3, RPL23AP82, TAS1R1, AL023806.1, PLXDC2, CPNE5, CH17-262H11.1, GEN1, CTD-2509G16.1, RP3-514P16.1, SPATA20P1, TSHZ3, IGHV3-52, JPH4, XXBAC-B562F10.12, CNN3P1, MGAT3, RP11-428G5.4, FNDC1, IGKJ5, IGHV3-66,
AC015922.5, IGHV3OR16-12, GRK3, MXRA5, RP11-215G15.4, RP1-303A1.1, FBXO10, AP000721.4, UBE2L5, AC087499.7, SLC25A6P6, KCNN4, SLC25A41, RP11-510I21.1, ZNF736P8Y, TRAF6P1, IGKC, RP11-223J6.1, KLF8, DELEC1, PTGES3P3, CTB-134H23.2, NBPF17P, RP5-935K16.2, CIMAP1A,
LURAP1, EVPLL, RP11-314A15.2, NCAPD2P1, CTD-2192J16.24, RP4-791C19.1, PMS2P11, CXCL11, MRPS18CP4, AC016716.1, PABPC1P10, RP11-51L5.7, DMRTC1, RP11-252A24.8, AC019070.1, SLC15A2, ALDH1L2, CH507-42P11.1, RNF5P1, AC012066.1, AC007041.2, COBLL1, AP3B2, RHEX, U91328.2,
BICD1, AC020983.5, COL6A3, AFTPH, RP11-435F17.1, COL8A2, IGLV1-47, FOXRED2, COL14A1, NRADDP, HSFX1, RPS7P14, DUSP15, ZNF101P2, GPR34, DDX10P2, MAFB, HNRNPA1P12, NPR2, CXorf58, TMPRSS12, CYP4V2, EIF2S3B, NOL9, RP11-347H15.2,
CTD-2651B20.5, STMND1, RP11-1212A22.7, CPED1, IGHV3-23, PIK3C2G, RP11-566K19.5, RP11-38O23.7, ANGPT1, TAS2R64P, AMIGO3, CYP2W1, IGLC2, EFCAB10, CYB5R2, KRT8P30, EXTL1, TDRD6, FIGN, ADGB, CCDC38, NCKAP5, AC009961.5, BLNK, ZC3H11D,
LAX1, RP11-466F5.9, TACC1, KCNJ5-AS1, ARHGAP28, KRT42P, LAMA2, KCNC3, CMKLR1, FCRLA, FAM86B1, CCDC81, SPIC, ATXN3, RCOR3, ZNF564, BMPR1A, MAPRE1P3, IGHV3-43, FAM110B, MUC20P1, CST9LP2, PRDM15, ASPA, CLCN6,
ASZ1, FPR3, MARCHF1, EMILIN2, CCR2, RP11-791G16.2, FFAR1, RP5-994D16.11, PCARE, AC006987.4, PRKD3, DNAAF6, RP11-815I9.3, ZNF37A, LDLRAD2, H2AB3, RPS11P6, DNAH8, EPYC, IGHV4-61, PIK3CA, EFHC1, VNN1, RP11-564A8.8, GLI3,
BTN1A1, RP11-242D8.2, AC008268.2, PICALM, IGKV2D-28, WDR81, SKINT1L, DMBT1L1, RP11-1348G14.1, RPS10P3, IGHV1-58, LARGE1, CDNF, CTNND2, EEIG2, ADAMTS12, GPC6, CSF1R, TAS1R3, RP11-459D22.1, FGD4, TNC, HILPDA, EHD3, B4GALNT2,
CTD-2554C21.2, AP002962.1, TMEM131, RPL12P8, FIBIN, SYNE3, PTPN1, MS4A7, KCNJ14, MAGI2, AC018892.3, DDR2, MBOAT4, ZFAT, UFSP1, BMF, TLR8, RP11-453O22.1, SYK, RP11-458I4.2, WNT2B, KCNAB1, SULF1, CFAP92, ATP6V0A1
